# EIF4G2

Organism: Homo sapiens
Source: miEAA, NPInter precursor

microRNAs (15):
hsa-mir-181d, hsa-mir-6807, hsa-mir-107, hsa-mir-194-2, hsa-mir-24-1, hsa-mir-181c, hsa-mir-411, hsa-mir-206, hsa-mir-98, hsa-mir-30c-1, hsa-mir-32, hsa-mir-196a-2, hsa-mir-137, hsa-mir-191, hsa-mir-421
